# Cholestasis

Organism: Homo sapiens
Source: Enrichr library Jensen DISEASES
Set type: genes associated with a disease
Resource: http://diseases.jensenlab.org/

Genes (67):
- ABCB11 (ATP binding cassette subfamily B member 11)
- ABCB4 (ATP binding cassette subfamily B member 4)
- ABCC2 (ATP binding cassette subfamily C member 2)
- ABCC3 (ATP binding cassette subfamily C member 3)
- ABCC4 (ATP binding cassette subfamily C member 4 (PEL blood group))
- ABCG5 (ATP binding cassette subfamily G member 5)
- ABCG8 (ATP binding cassette subfamily G member 8)
- AFP (alpha fetoprotein)
- AKR1D1 (aldo-keto reductase family 1 member D1)
- ALB (albumin)
- AQP8 (aquaporin 8)
- ATP8B1 (ATPase phospholipid transporting 8B1)
- BAAT (bile acid-CoA:amino acid N-acyltransferase)
- BCS1L (BCS1 ubiquinol-cytochrome c reductase complex chaperone)
- CCK (cholecystokinin)
- CD40LG (CD40 ligand)
- CD79A (CD79a molecule)
- CDC50A (cell division cycle 50 P4-ATPase accessory subunit A)
- CYP3A4 (cytochrome P450 family 3 subfamily A member 4)
- CYP7A1 (cytochrome P450 family 7 subfamily A member 1)
- CYP7B1 (cytochrome P450 family 7 subfamily B member 1)
- CYP8B1 (cytochrome P450 family 8 subfamily B member 1)
- ENPP2 (ectonucleotide pyrophosphatase/phosphodiesterase 2)
- F2 (coagulation factor II, thrombin)
- F5H8K0
- FGF19 (fibroblast growth factor 19)
- GCG (glucagon)
- GGT1 (gamma-glutamyltransferase 1)
- GGT2P (gamma-glutamyltransferase 2, pseudogene)
- GPBAR1 (G protein-coupled bile acid receptor 1)
- HADHA (hydroxyacyl-CoA dehydrogenase trifunctional multienzyme complex subunit alpha)
- HNF1B (HNF1 homeobox B)
- HSD3B7 (hydroxy-delta-5-steroid dehydrogenase, 3 beta- and steroid delta-isomerase 7)
- IL1B (interleukin 1 beta)
- IL6 (interleukin 6)
- JAG1 (jagged canonical Notch ligand 1)
- KRT19 (keratin 19)
- KRT7 (keratin 7)
- LIX1 (limb and CNS expressed 1)
- MPV17 (mitochondrial inner membrane protein MPV17)
- NR0B2 (nuclear receptor subfamily 0 group B member 2)
- NR1H4 (nuclear receptor subfamily 1 group H member 4)
- NR1I2 (nuclear receptor subfamily 1 group I member 2)
- NR1I3 (nuclear receptor subfamily 1 group I member 3)
- OCLN (occludin)
- ONECUT1 (one cut homeobox 1)
- SLC10A1 (solute carrier family 10 member 1)
- SLC10A2 (solute carrier family 10 member 2)
- SLC25A13 (solute carrier family 25 member 13)
- SLC51A (solute carrier family 51 member A)
- SLC51B (SLC51 subunit beta)
- SLCO1A2 (solute carrier organic anion transporter family member 1A2)
- SLCO1B1 (solute carrier organic anion transporter family member 1B1)
- SLCO1B3 (solute carrier organic anion transporter family member 1B3)
- SLCO1C1 (solute carrier organic anion transporter family member 1C1)
- SLCO4A1 (solute carrier organic anion transporter family member 4A1)
- SPNS1 (SPNS lysolipid transporter 1, lysophospholipid)
- SULT2A1 (sulfotransferase family 2A member 1)
- TGFB1 (transforming growth factor beta 1)
- TJP1 (tight junction protein 1)
- TJP2 (tight junction protein 2)
- TNF (tumor necrosis factor)
- UGT1A3 (UDP glucuronosyltransferase family 1 member A3)
- UTP4 (UTP4 small subunit processome component)
- VIPAS39 (VPS33B interacting protein, apical-basolateral polarity regulator, spe-39 homolog)
- VPS33B (VPS33B late endosome and lysosome associated)
- XK (X-linked Kx blood group antigen, Kell and VPS13A binding protein)
